lipopolysaccharide glucosyltransferase I activity
Escherichia coli K-12, Gene Ontology annotations

Catalysis of the reaction: UDP-glucose + lipopolysaccharide = UDP + D-glucosyl-lipopolysaccharide.

Identifier: GO:0008919
Synonyms: LPS glucosyltransferase I activity
Parent terms: is a UDP-glucosyltransferase activity
Aspect: molecular function
Evidence codes: EXP inferred from experiment; IDA direct assay; IEA electronic annotation; IMP mutant phenotype

Genes annotated directly (2):
- waaJ (UDP-glucose:(glucosyl)LPS alpha-1,2-glucosyltransferase): enables, IMP PMID:10234827; IDA PMID:17631498; IEA
- waaG (lipopolysaccharide glucosyltransferase I): enables, IMP PMID:1348243; IDA PMID:24479701; EXP PMID:368061; IDA PMID:368061
